Organism: Xenopus tropicalis
Source: Alliance of Genome Resources disease annotations
Evidence codes: IEA electronic annotation

Associated genes (1):
- opa3 (optic atrophy 3 (autosomal recessive, with chorea and spastic paraplegia)): implicated via orthology, IEA based on OPA3 (Hsa), Opa3 (Mmu), opa3 (Dre)

Disease: 3-methylglutaconic aciduria type 3
A 3-methylglutaconic aciduria that has material basis in mutation in homozygous mutation in the OPA3 gene on chromosome 19q13.32.
Identifier: DOID:0110004
Synonyms: 3-methylglutaconic aciduria, type III; autosomal recessive optic atrophy plus syndrome; autosomal recessive optic atrophy type 3; Costeff optic atrophy syndrome; Costeff syndrome; infantile optic atrophy with chorea and spastic paraplegia
Parent terms: is a autosomal recessive disease; is a 3-methylglutaconic aciduria; is a choreatic disease; is a hereditary spastic paraplegia; is a optic atrophy
